Organism: Homo sapiens
Source: Enrichr library Pfam InterPro Domains
Set type: genes whose proteins contain a domain or belong to a family
Resource: ftp://ftp.ebi.ac.uk/pub/databases/interpro/

Genes (14):
- CPSF2 (cleavage and polyadenylation specific factor 2)
- CPSF3 (cleavage and polyadenylation specific factor 3)
- DCLRE1B (DNA cross-link repair 1B)
- ELAC1 (elaC ribonuclease Z 1)
- ELAC2 (elaC ribonuclease Z 2)
- ETHE1 (ETHE1 persulfide dioxygenase)
- HAGH (hydroxyacylglutathione hydrolase)
- HAGHL (hydroxyacylglutathione hydrolase like)
- INTS11 (integrator complex subunit 11)
- IPR001279
- LACTB2 (lactamase beta 2)
- LOC153364
- LOC255374
- PNKD (PNKD metallo-beta-lactamase domain containing)

Gene set: Blactmase-like
